CAL-78
Homo sapiens, Harmonizome dataset Sanger Dependency Map Cancer Cell Line Proteomics

cell line derived from Chondrosarcoma Tumour (Cell Model Passports, SIDM00929)

Link: https://cellmodelpassports.sanger.ac.uk/passports/SIDM00929
Set type: cell line
Association: gene-cell line associations by differential expression of genes across cell lines
Measurement: protein expression by mass spectrometry

Higher abundance (99):
- AAK1 (AP2 associated kinase 1)
- ADGRE5 (adhesion G protein-coupled receptor E5)
- ALKBH5 (alkB homolog 5, RNA demethylase)
- ALMS1 (ALMS1 centrosome and basal body associated protein)
- AP2A2 (adaptor related protein complex 2 subunit alpha 2)
- AP2S1 (adaptor related protein complex 2 subunit sigma 1)
- ARHGAP5 (Rho GTPase activating protein 5)
- ATP6AP1 (ATPase H+ transporting accessory protein 1)
- BNIP3 (BCL2 interacting protein 3)
- C19orf47 (chromosome 19 open reading frame 47)
- C3 (complement C3)
- CCDC126 (coiled-coil domain containing 126)
- CDC42EP1 (CDC42 effector protein 1)
- CDH3 (cadherin 3)
- CIT (citron rho-interacting serine/threonine kinase)
- CKM (creatine kinase, M-type)
- CMAS (cytidine monophosphate N-acetylneuraminic acid synthetase)
- COL12A1 (collagen type XII alpha 1 chain)
- CTSF (cathepsin F)
- DENND5B (DENN domain containing 5B)
- DHX29 (DExH-box helicase 29)
- DYNC2H1 (dynein cytoplasmic 2 heavy chain 1)
- EMD (emerin)
- ERGIC1 (endoplasmic reticulum-golgi intermediate compartment 1)
- ESRP1 (epithelial splicing regulatory protein 1)
- EXOC1 (exocyst complex component 1)
- FAM162A (family with sequence similarity 162 member A)
- FAM50A (family with sequence similarity 50 member A)
- FLNA (filamin A)
- FN1 (fibronectin 1)
- FOSL2 (FOS like 2, AP-1 transcription factor subunit)
- FTSJ1 (FtsJ RNA 2'-O-methyltransferase 1)
- GAPDHS (glyceraldehyde-3-phosphate dehydrogenase, spermatogenic)
- GOLT1B (golgi transport 1B)
- GTF3C4 (general transcription factor IIIC subunit 4)
- HIPK2 (homeodomain interacting protein kinase 2)
- HLA-DRB1 (major histocompatibility complex, class II, DR beta 1)
- HRAS (HRas proto-oncogene, GTPase)
- HSPG2 (heparan sulfate proteoglycan 2)
- KDM3B (lysine demethylase 3B)
- KRT1 (keratin 1)
- KRT10 (keratin 10)
- KRT2 (keratin 2)
- KRT9 (keratin 9)
- LMO7 (LIM domain 7)
- LOC105376613 (uncharacterized LOC105376613)
- LUZP1 (leucine zipper protein 1)
- MECP2 (methyl-CpG binding protein 2)
- MFGE8 (milk fat globule EGF and factor V/VIII domain containing)
- MIEF1 (mitochondrial elongation factor 1)
- MLF2 (myeloid leukemia factor 2)
- MPRIP (myosin phosphatase Rho interacting protein)
- MSK32
- MYH10 (myosin heavy chain 10)
- MYH14 (myosin heavy chain 14)
- MYH9 (myosin heavy chain 9)
- MYL11 (myosin light chain 11)
- MYL6 (myosin light chain 6)
- MYL9 (myosin light chain 9)
- NAPG (NSF attachment protein gamma)
- NFXL1 (nuclear transcription factor, X-box binding like 1)
- NOL10 (nucleolar protein 10)
- NUMBL (NUMB like endocytic adaptor protein)
- OFD1 (OFD1 centriole and centriolar satellite protein)
- OTUD7B (OTU deubiquitinase 7B)
- P4HA1 (prolyl 4-hydroxylase subunit alpha 1)
- P4HA2 (prolyl 4-hydroxylase subunit alpha 2)
- PALS2 (protein associated with LIN7 2, MAGUK p55 family member)
- PCBP3 (poly(rC) binding protein 3)
- PEX19 (peroxisomal biogenesis factor 19)
- PGRMC2 (progesterone receptor membrane component 2)
- PLIN2 (perilipin 2)
- PLOD2 (procollagen-lysine,2-oxoglutarate 5-dioxygenase 2)
- PPL (periplakin)
- PPP1R10 (protein phosphatase 1 regulatory subunit 10)
- PPWD1 (peptidylprolyl isomerase domain and WD repeat containing 1)
- PRKACA (protein kinase cAMP-activated catalytic subunit alpha)
- QPCTL (glutaminyl-peptide cyclotransferase like)
- RAB23 (RAB23, member RAS oncogene family)
- RAB35 (RAB35, member RAS oncogene family)
- RARS2 (arginyl-tRNA synthetase 2, mitochondrial)
- RPRD2 (regulation of nuclear pre-mRNA domain containing 2)
- SEC22B (SEC22 homolog B, vesicle trafficking protein)
- SLC34A2 (solute carrier family 34 member 2)
- SMTN (smoothelin)
- SPECC1L (sperm antigen with calponin homology and coiled-coil domains 1 like)
- STIM1 (stromal interaction molecule 1)
- STXBP5 (syntaxin binding protein 5)
- TBC1D9B (TBC1 domain family member 9B)
- TMEM165 (transmembrane protein 165)
- TOR1A (torsin family 1 member A)
- TOR1B (torsin family 1 member B)
- TPM1 (tropomyosin 1)
- TPM2 (tropomyosin 2)
- TRMT2A (tRNA methyltransferase 2A)
- TSR1 (TSR1 ribosome maturation factor)
- TTC4 (tetratricopeptide repeat domain 4)
- YIPF5 (Yip1 domain family member 5)
- ZC3H14 (zinc finger CCCH-type containing 14)

Lower abundance (100):
A2M, ABT1, ADAM10, ANKZF1, APC2, API5, APRT, ATP6V0D2, BCCIP, CCDC93, CHCHD1, CHD3, COIL, CPM, CYFIP1, DARS2, DDX31, DDX39A, DDX56, DHX16, DHX37, DNMT3A, EIF1, EIF2S3, ESRRA,
FADD, GATC, GLRX5, GOLPH3, GOSR1, GPHN, GTSE1, HPYR1, HSD17B8, HSPH1, IGF2BP3, IRF3, KIAA0319L, LARS2, LENG1, LRPPRC, METTL3, MRPL21, MRPL54, MRPS15, MRPS18B, MSL1, MYO15A, MYO9B, NAA20,
NCAPD3, NDUFA5, NDUFAB1, NDUFB2, NDUFS2, NDUFV2, NOL11, NSA2, NUP88, OPTN, PALS1, PCM1, PDCL, PGAM5, PNKP, POLE3, PPIL3, PPP1CC, PPP6R3, PRPF3, PUM3, RANBP9, RBM25, RPL32, RTCA,
SIKE1, SKIC2, SMC1B, SPATA16, SRRM1, STRN3, SUCLA2, SYT11, TATDN1, THOC2, TIMM10, TIMM9, TIPRL, TMEM126A, TRAF2, TRIM22, TRIP12, TRMT10C, UBL5, UCK2, UCP1, UMPS, UPF3B, VRK1, ZC3H6
